TBX2 (T-box transcription factor 2)
Homo sapiens, ChEA3 tissue library, osteoblast

Content: genes co-expressed with the factor in samples of this tissue

Co-expressed genes (300):
SSTR1, PSG10P, RSPO4, RP11-461G12.2, ATP5F1EP2, GATA2, RP11-134F2.7, RP11-169K16.8, CNN2P1, DMRT2, TERT, CTD-2410N18.5, AC018738.2, TBX3, PSG4, GLRXP3, RP11-831H9.11, RP11-805F19.4, PSG11, STK24P1, RPS15P5, AC009065.1, ISL1, RPL39P5, EEF1A1P1,
SNRPEP2, MTCO1P2, MRPS36P1, RP11-46D6.4, HOXC11, HSP90AA6P, CTD-2545G14.7, SUCLA2P1, PSG9, TRHDE, PHF5AP1, RPL3P2, LYPD3, PCDH8, LGMNP1, SERPINH1P1, CTA-351J1.1, RP11-64K7.1, EIF2S2P4, RPSAP53, PSG8, GOT2P3, EEF1A1P10, NOP56P1, PSG7,
FAM167A, ZNF536, RPSAP63, RP11-815N9.2, DNAJA1P2, RP11-159J3.1, IL17RA, CCDC71L, HNRNPA1P69, AC016739.2, EEF1GP1, NACA3P, PSG6, GOT2P2, DLL4, HOXD12, SST, RP11-302M6.4, TMED10P2, MT1B, RPS8P10, RP11-983G14.3, RPL26P3, TRNP1, EEF1A1P36,
MT1X, TBX5, SINHCAFP3, SNRPGP2, TMEM252, UCN2, NRBF2P1, OR1A2, CHRM2, GPX1P2, RCC2P5, ZDHHC23, AL021546.6, SNX19P2, COL7A1, ACKR4, EIF4BP2, CPXM2, RPS3AP39, PSG5, RP11-325O24.5, EIF4A1P4, TBX4, RP13-88F20.1, KRT19P1,
PSG3, RP11-345J13.1, YBX1P6, EEF1A1P4, SALL1, OGFR, MSMP, CH17-12M21.1, ID1, KRT8P18, EEF1A1P19, AC007919.18, ANKRD19P, RPS16P8, RPL12P26, LA16C-3G11.7, CIDEB, RAD51L3-RFFL, AC002069.5, HNRNPA1P26, MAGEC2, OLFM4, CNN2P4, CTC-232H10.1, RP11-333A23.2,
LLFOS-48D6.2, PTBP1P, RP11-107F6.4, GRIN2D, RP11-158N24.1, HOMER3, TMA16P1, SLC25A5P1, CPXCR1, HMGB1P42, LCE2A, HIC1, TRAT1, IRX2-DT, REXO1, MT1M, RP11-274E7.2, NPM1P40, HLA-H, REN, FRMD3, MTND4P12, TOR4A, HELZ2, HSPA9P1,
IL4I1, RP3-337H4.6, CLEC11A, TFAP2A, ZC3H4, TLNRD1, RP11-77K12.1, RPL36A-HNRNPH2, MGAT1, CAMK2N1, ACTBP9, OAF, EEF1A1P38, UNC93B2, TSC22D4, PTPRN2, AC069368.3, RPL23AP97, PRLR, CTD-2054N24.1, CH17-478G19.2, PGM5P4, RP11-79P5.10, RP3-509I19.1, GAPDHP40,
TNIP2, SUPT16HP1, PARP4P2, EEF1A1P14, ATP6V0CP3, PRKG2, EEF1A1P17, HOXD13, CAPN15, RP11-1035H13.3, FBXL12, ACTBP2, ACTBP8, FOXF1, CYCSP39, F10, PROB1, TPT1P9, HMGA1P1, FAM86GP, ZNF710, LDHAP3, AKR1B1P7, RP4-641G12.4, RPL5P8,
ALDOAP2, FYB1, AC022182.2, FOXF2, RP11-45H22.1, MEIS1, OSBPL5, DKK1, IRX1, CTD-2073O6.1, FAM162B, CTD-2140B24.4, WTAPP1, NPM1P23, VAT1L, SPHKAP, ADRA1D, MMP3, AC002310.13, DOCK2, RPL15P20, SLX1B, POTEJ, RASD2, AC037459.4,
RP11-195C7.2, RP11-564A8.4, GJD3, RP4-595K12.1, TCIM, HOXD10, LTO1, NOG, RPL3P7, CSF3, RPL19P20, KMT5AP1, RP11-466J24.1, CH17-385C13.2, RAB4B-EGLN2, UNC93B6, TAPBP, LRRC38, SIRPAP1, RP11-424C20.2, PSMC1P2, CTD-2666L21.3, SDCBP2, HOXC13, EIF3CL,
EIF4EP3, CTD-2576F9.1, GPR153, HSPA8P8, RP11-371A22.1, HLA-C, SHOX, ACVRL1, RPL3P3, APBB1IP, MT1H, HNRNPA1P32, CTC-360G5.8, GPR150, RP11-324J13.1, GAK, ARID3A, PSPC1P2, FAM110A, AC019097.7, IQCJ-SCHIP1, DDIT4L, XXBAC-BPG246D15.9, ADCK5, RP11-385M4.3,
TNFSF13B, GAL, RP11-174O3.1, RP11-439L8.2, KB-1683C8.1, BATF2, EEF1A1P29, CDC20P1, RP11-60C6.5, SLC35F3, GAPDHP67, NAMPTP1, CACTIN, ZBTB7A, RPS3AP50, SOCS1, MYD88, RPSAP48, RHOT2, IRF2BPL, C1QTNF4, TCIRG1, NOP56P3, RPSAP23, DUX4L34
